tricarboxylic acid cycle
Pseudomonas aeruginosa PAO1, Gene Ontology annotations

A nearly universal metabolic pathway in which the acetyl group of acetyl coenzyme A is effectively oxidized to two CO2 and four pairs of electrons are transferred to coenzymes. The acetyl group combines with oxaloacetate to form citrate, which undergoes successive transformations to isocitrate, 2-oxoglutarate, succinyl-CoA, succinate, fumarate, malate, and oxaloacetate again, thus completing the cycle. In eukaryotes the tricarboxylic acid is confined to the mitochondria. See also glyoxylate cycle.

Identifier: GO:0006099
Synonyms: citric acid cycle; Krebs cycle; oxidative TCA cycle; TCA cycle
Parent terms: is a primary metabolic process; part of aerobic respiration
Aspect: biological process
Evidence codes: IBA biological aspect of ancestor; IDA direct assay; IEA electronic annotation; ISS sequence or structural similarity

Genes annotated directly (7):
- prpC (methylcitrate synthase): involved in, IDA PMID:7626013; IEA; IBA
- sucD (succinyl-CoA ligase subunit alpha): involved in, IBA; IEA
- PA0794 (aconitate hydratase): involved in, IBA
- acnA (aconitate hydratase): involved in, ISS; IBA; IEA
- acnB (aconitate hydratase B): involved in, IEA; ISS; IBA
- gltA (citrate synthase): involved in, IDA PMID:7626013; IEA; IBA
- sucA (2-oxoglutarate dehydrogenase subunit E1): involved in, IBA

Genes annotated directly: involved in, IEA; IBA (5):
sucB sucC icd idh fumC1

Genes annotated directly: involved in, IEA (10):
aceK, aspA, fumC2, mqoA, mqoB, ppc, sdhA, sdhB, sdhC, sdhD
